# myricitrin

Organism: Homo sapiens
Source: Harmonizome dataset CTD Gene-Chemical Interactions
Set type: chemical
Association: gene-chemical associations by manual literature curation
Measurement: association by literature curation

A glycosyloxyflavone that consists of myricetin attached to a alpha-L-rhamnopyranosyl residue at position 3 via a glycosidic linkage. Isolated from Myrica cerifera, it exhibits anti-allergic activity. (Chemical Entities of Biological Interest Ontology, CHEBI_70082)

Genes (16):
APOE, BAX, BCL2, CASP3, CAT, CCL2, CRP, GPX1, ICAM1, IL6, MAPK1, MAPK3, MAPK8, NOS3, TNFSF11, TP53

Link: http://ctdbase.org/detail.go?type=chem&acc=C008577
